# TG(20:4(8Z,11Z,14Z,17Z)/20:3(5Z,8Z,11Z)/22:5(7Z,10Z,13Z,16Z,19Z))

Organism: Homo sapiens
Source: Harmonizome dataset HMDB Metabolites of Enzymes
Set type: metabolite
Association: protein-metabolite associations by manual literature curation
Measurement: association by literature curation

Genes (34):
APOA1 APOA4 APOA5 APOB APOC3 APOE CD36 CEL CES1 CETP CPT1A CPT1B CPT2 DGAT1 DGAT2 LIPA LIPC LIPE LIPF LIPG LPL MGLL MOGAT1 MOGAT2 MOGAT3
MTTP P4HB PLB1 PNLIP PNLIPRP1 PNLIPRP2 PNPLA3 PNPLA4 SLC27A1

Link: http://www.hmdb.ca/metabolites/HMDB55598
